# Mesenchymal progenitor cell, Kidney

Organism: Mus musculus
Source: CellMarker 2.0
Tissue: Kidney
Condition: normal

Marker genes (1):
- Gli1 (GLI-Kruppel family member GLI1): experiment (PMID 32454122)

Cell Ontology: CL:0000134
Papers: Different subpopulations of kidney interstitial cell produce erythropoietin and factors supporting tissue oxygenation in response to hypoxia in vivo. Kidney international 2020 (PMID 32454122)
